# Breast cancer childhood

Organism: Homo sapiens
Source: Enrichr library Rare Diseases GeneRIF ARCHS4 Predictions
Set type: genes associated with a disease
Resource: https://www.ncbi.nlm.nih.gov/gene/about-generif

Genes (200):
EIF4G1, MCM2, SAE1, TOP2A, CCT3, DHX9, CTPS1, CCNF, LMNB1, SHCBP1, NUP205, SMC1A, RFC3, TTK, MKI67, G3BP1, RCC1, HUWE1, TICRR, NUP98, TRIP13, CNOT1, U2AF2, DARS2, NUP210,
BLTP2, MYBBP1A, MDN1, SUPT16H, PARP1, CCT5, ILF3, HJURP, PLK1, PFAS, RACGAP1, SHMT2, KIF2C, TOPBP1, TPR, XPO1, HNRNPL, TIMELESS, PTBP1, XRCC5, KPNB1, MAD2L1, CCT7, EXO1, TYMS,
BLM, DHFR, EIF4B, AURKB, DHX37, KIF23, NCAPG2, ANAPC1, CCNB1, ALYREF, ASPM, FOXM1, RRM2, KIF14, NCAPH, GATAD2A, TPX2, MELK, SPAG5, DEK, IARS1, DDX21, CAD, NCAPD3, POLD1,
HNRNPA2B1, ATAD2, ABCE1, ORC1, PAICS, MCM5, LIG1, TASOR2, CDC6, NUP153, NOP14, MCM4, CDCA2, FEN1, NPM1, KIF20B, HNRNPU, NUP50, SSRP1, SMC2, LRPPRC, SMC4, PCNA, SF3B3, NSUN2,
GCN1, LRRC59, STIP1, FANCI, GART, EIF3B, GINS1, IQGAP3, FBXO5, CDC25A, NCAPG, CKAP5, PLK4, CSE1L, TTF2, XPOT, KNTC1, KIF20A, MYBL2, PRC1, KIF4A, SP1, IPO7, INCENP, KIF15,
ZWINT, SYNCRIP, LMNB2, BUB1, KIF11, POLA1, SRSF1, BRCA2, MASTL, NEMP1, MCM10, CDCA5, HEATR1, RAD54L, TRRAP, CCNA2, TRIM28, UHRF1, NCAPD2, E2F1, BUB1B, KIF22, RRP1B, TCF3, PRKDC,
NUP188, AHCY, RCC2, KIFC1, HNRNPF, NUSAP1, DEPDC1, LARP1, TFDP1, NOLC1, ECT2, NAA50, RFWD3, ARHGAP11A, HASPIN, ESPL1, RRM1, SERBP1, WDHD1, NDC1, MTHFD1, TARS1, ETF1, POLE, MCM3,
TK1, TSR1, HCFC1, CDC20, SMPD4, RAD51AP1, TMPO, DIAPH3, MCM7, HDGF, CIP2A, CCT6A, DDX11, DHX15, HSPD1, SKA3, IPO5, PRPF8, DTL, NONO, HNRNPUL1, TCF19, RBM12, PA2G4, NUP155
